Disease: platelet-type bleeding disorder 19
Species: Danio rerio
Database: Alliance of Genome Resources disease annotations
Description: A blood platelet disease characterized by autosomal recessive inheritance of epistaxis, spontaneous hematomas, severe thrombocytopenia, menorrhagia, ovarian cyst ruptures, and abnormal megakaryocytic clusters that has material basis in homozygous mutation in the PRKACG gene on chromosome 9q21.
Identifier: DOID:0111048
Synonyms: BDPLT19; severe autosomal recessive macrothrombocytopenia
Parent terms: is a autosomal recessive disease; is a blood platelet disease; is a Inherited Blood Coagulation Disease; is a Hemorrhage
Evidence codes: IEA electronic annotation

Associated genes (1):
- prkacab (protein kinase, cAMP-dependent, catalytic, alpha, genome duplicate b): implicated via orthology, IEA based on PRKACG (Hsa)
